Relations of Saccharomyces cerevisiae ALG2 in curated interaction databases, through Pathway Commons

ALG2 interacts with ALG1 (IntAct/BioGRID) [PMID 15044395]; ALG11 (IntAct) [PMID 15044395]; CCR4 (BioGRID) [PMID 29158339].